Organism: Homo sapiens
Source: Harmonizome dataset DepMap CRISPR Gene Dependency
Set type: cell line
Association: gene-cell line associations by sensitivity of cell line to gene knockdown
Measurement: relative cell proliferation

Genes (1125):
ZNF880, COXFA4L3, FBXO25, GULP1, TRPC6, IFNG, SULT1E1, CYSLTR2, ASXL3, ZNF823, BEX3, BPIFC, UGT2B4, NIPSNAP3A, CLXN, PGR, PGM2L1, TSPAN12, DDAH1, MFAP3, C12orf42, RIMOC1, CLCA4, CCDC70, BBS10,
ZNF215, ADGRF1, MS4A13, ENPP4, CSGALNACT2, MCMDC2, TSTD2, ZNF493, DESI2, HOOK1, SLC39A12, BIRC3, ZBTB41, FERRY3, ZNF57, SH3GLB1, ASPH, PTCD2, RFESD, RALGAPA2, EPB41L4B, HLA-DQA2, EPO, FLVCR2, IFNA5,
SAMTOR, CERS5, LRRC51, TMEFF1, RAD9B, CDKL5, SPP1, AKNAD1, C1orf185, RAD51AP1, PTPN4, LHFPL1, L2HGDH, CSF1, HSBP1L1, TENT5C, KRTAP19-1, KIF3A, ARL6, FLRT3, KCNIP4, ITGA8, TAS2R13, TAS2R14, NIBAN1,
IL27, MT4, ITGA2, KERA, ASPA, TBC1D9, MYPN, SLCO2B1, NEMP2, ANKRD50, CLEC17A, ZNF782, KCNA2, FATE1, MNS1, LGI2, TNMD, CLMN, NEK3, KANK4, ZNF560, GBP5, RASSF3, SMCO1, TMEM144,
TCTN3, CEACAM7, TDRD10, ARPP21, PIK3R3, SLC25A40, NTNG1, MOB3B, CLTRN, NANP, ZNF790, ZNF222, MGAT4D, ADGRE1, KLHL7, ZNF177, C4orf36, CAB39L, ANTXR2, SETMAR, ACAP2, WDR47, NAP1L2, TMEM167B, IFT88,
ZNF529, PDCL2, CMC2, HTR3E, PAAF1, ZPBP, PPP1R42, KRTAP27-1, ZNF280D, TLR6, SPATA22, NDUFS4, BIN2, FBXO48, NWD2, ODF2L, NPM2, SMAP2, LPGAT1, TMEM207, HMGN5, RBM11, ELOVL4, PLCB1, SLC49A4,
N4BP1, S100A10, LIN7A, CILP, GPR21, CYBB, MARVELD2, PIERCE2, VNN2, ZNF404, ZNF429, MAPDA, SUV39H2, CETN2, PRR16, ADAM17, SPATA9, PPFIBP2, SLC39A8, TNP1, TASL, ZNF345, STAM2, PRRT2, PVALB,
NHLRC3, STYX, TMEM68, TTC8, PLCB4, HYAL4, DPYD, PTCH1, PLEKHB2, POLK, CFH, GLT1D1, SEC22A, GALNT5, SLC7A13, CALD1, CREBRF, SPINK14, ARB2A, OMD, TYK2, COX7B2, BZW2, CNPPD1, IL23A,
SPIN3, AGO4, DNAJB13, PYGO1, RTCA, IFT81, GLYATL3, SPMIP5, STX3, ITK, SVIP, NIT2, SULT2A1, OMA1, TMEM138, ENTPD1, ARMH1, ZNF714, FCRL4, TXNDC12, COL19A1, RHOBTB1, RNF167, ZNF25, NEK5,
SSC5D, PAK1, PEG3, HS3ST2, FNDC7, PPP3CB, UPRT, GLRA2, OCIAD2, COL4A5, C3orf62, PDE3B, TP53INP1, XIRP2, LONP2, NUCB2, PRRT4, ZNF358, AKAP4, CYLC1, SCG3, BBOX1, PHYHD1, DACT1, SNX1,
COL6A6, ANKMY2, FAM3C, TRA2A, LPP, NUDT3, IQCB1, NOVA2, S100PBP, CLEC4C, PAQR8, TCEAL5, ZNF677, CCDC89, KLHL31, MAGI2, TTLL2, SDR16C5, SCYL2, KCNAB1, ST7L, ALDH9A1, TSGA13, NCK1, ZNF43,
MAPRE2, PENK, EIF4E1B, CACUL1, ZNF81, DSC2, SAMD3, SEC14L2, ARF3, FSIP1, EFNB3, TNP2, HMGN3, AWAT2, DENND10, AIDA, PI15, SLC25A24, GCA, LPCAT2, ZNF557, TAS2R42, ABCD3, OLR1, KITLG,
ZNF107, FOLH1, ZNF792, ZNF682, FAM120AOS, MAJIN, MCOLN3, TRIM23, CMA1, DENND1C, HR, GINM1, SMCO3, CEP126, SERTAD3, TCEANC2, ZNF729, CHN1, BCL7C, STAU2, TULP2, TDRD12, SLC9A9, PICK1, RGL4,
GPR34, ANO3, GNPAT, IL18RAP, SHTN1, CABCOCO1, WFDC6, IGDCC3, AGBL3, SLC38A6, ZNF248, RALGPS1, TENM1, PCDHGA11, ZNF426, DNTT, ZNF490, CSTPP1, GPR52, DYNC2LI1, RNF169, KCNAB3, SNX7, DPF3, TMEM178A,
TMEM42, ZSCAN29, KRTAP19-6, SYTL2, KLHL41, DYNC1LI1, ZNF585B, RRP8, R3HDM4, ERP44, MAEL, MROH9, CFAP97, GBP4, PRELID2, TMEFF2, SELENOK, VEPH1, PPP2CB, SERPINB6, LMAN2L, SLC10A5, UEVLD, ZNF257, FABP12,
SKAP2, PTER, SLC1A1, ABCA6, KPRP, DHCR7, C7orf57, RSBN1, MS4A3, ATL1, SNX13, P4HA3, SNX14, SYNC, IL1A, CCR4, SMPX, DLG1, TLX1, TASP1, CFAP276, B3GNT6, MEIG1, ASTN1, MLLT6,
PABPC5, DGUOK, MTNAP1, OXGR1, CD200, FRMD5, HDLBP, GUCA1B, SGIP1, PRKAG2, PROK1, TTLL7, CASKIN1, FAM133A, CCNDBP1, SLAMF1, OTOS, ZNF510, SMIM20, COMMD1, ATP2A1, TMEM126B, ZNF776, DRICH1, CRISP1,
SLC35G2, SPRR4, PRR19, SETD4, XPO6, CLEC4E, STX7, CFAP97D1, SLFN12L, FBXL4, CHRNA6, IL20, PLA2G12A, AP4B1, ERLIN1, OXNAD1, SETDB2, NEK4, SLC16A4, DSEL, NTMT2, ZNF432, SCN7A, CA8, ZNF430,
RGS17, KPNA5, DDX50, GNLY, ARHGAP10, CSNK2A2, SIRT4, RNF180, KLHDC2, TBC1D23, CCL1, MRGPRX3, ELMOD1, IFNA8, RUBCNL, TEX101, ZNF728, GTF2A1L, FLG2, ARL4A, FHL3, CXCL9, RUNDC3B, EPHA6, PNPLA8,
ARHGAP19, GABRA1, BTBD7, SHC3, COCH, ABCG1, SPATA18, CTIF, ITIH1, HIBADH, VPS50, CACNG6, ELMO1, KRT12, CCDC126, SPRYD3, MAPK10, FAM220A, RCBTB2, CERS4, PAM, SNX6, TBPL1, LTF, SEMG1,
KPTN, IL7, ISM1, SLC6A4, HLA-DMA, USP46, SCN3A, AASDH, GALK2, DEPDC7, PIGU, KDELR2, CNN1, ZNF418, RBAK, SMIM8, UGT3A2, POLR1D, BSPH1, XKR9, CGAS, OSBPL8, RETREG1, GADL1, SERPINA1,
NEIL2, CEMIP2, CCDC83, ZNF175, PCDHGB1, BBS7, CCL22, GPSM3, P2RY6, TMEM212, C6orf62, SLC25A25, ETV4, EXTL2, LIPJ, DEFB113, ZFYVE27, FOLR1, KCNA4, POLR3GL, PPIP5K2, LARGE2, DCLK3, SPRY4, CHPT1,
SNX16, TMEM135, EFNB2, SLFN5, HIGD1A, SPEM2, MKKS, BAG4, TSSK1B, CSTL1, ZNF439, HDHD5, MOB1A, AP4S1, ABCA8, CTTN, SPAM1, FCER2, RGS22, SHLD1, SPINDOC, ARHGEF3, CBX4, RORA, CEP19,
PCSK1, CHCHD7, FBXO44, SH3BGRL, CSNK1G3, ITGB8, SAT2, FAM181A, FAM111A, VTI1A, HBB, CLEC4A, SATL1, PARP16, KCNA10, CEP57L1, LIPN, LPAR3, GNAI1, PIGW, SETBP1, ZNF146, EFHC2, EML4, ELL2,
RO60, MCPH1, SPANXN4, HEMGN, LRTM1, TPH1, MGST3, KTN1, NR4A2, CFAP36, DIPK1A, MAGEC3, IL2RA, SMC1B, SPAG6, SOCS5, ATP1B1, PDE7A, IL17F, PTPN22, COXFA4L2, ELAPOR1, SLC44A3, SAMD4A, ANGPT1,
SNX32, DCAF10, PLEKHA8, SPATA25, CAPS2, FYB2, ACSL1, RIC3, HS3ST5, ZBTB32, LRRN3, ZNF605, RC3H1, TXK, GGA2, INHBB, ZNF737, ZCCHC3, HSPB3, TIAM2, TXNDC8, UGT1A5, IGLL5, CTHRC1, PMS1,
ECHDC1, DUSP19, CYP2R1, ZNF641, AP1S3, CCL17, RTL3, PAGE1, CYP3A43, CPA2, HAPLN1, KRT23, RGL1, FXYD4, ALS2, SGPP2, WDR5B, LCAT, SAMD13, TEKTL1, COLGALT1, SEMA3D, IGIP, ZUP1, TRPM3,
IFITM10, TLR9, GPBP1L1, SCNN1G, FERMT3, TRIM14, WFDC11, IL17RB, FAAH, ZFAND1, SLITRK2, HMGB4, GSTA3, SPANXN3, CKAP2, SPANXN2, TLR10, RFTN2, GSTM5, PCOLCE2, TNFSF8, MIPOL1, CP, RGS7BP, HMSD,
MC4R, CACNA2D1, DVL2, CES1, RRH, SLC22A9, GGA1, LSMEM1, MTMR8, GRM2, TNFRSF10A, BCL10, CHGB, CUTC, SPMIP10, ANO6, EPPIN, CDADC1, C14orf39, REEP1, CALN1, SCG2, ZBTB8A, CHI3L2, DAZL,
REL, STARD6, SLC13A2, TRIM17, RUNX2, DNAJB9, TINAG, SLCO6A1, GSTM4, NUBPL, FMR1, LARP4, PARP11, RAD18, ATAD5, IL20RA, THNSL1, CCDC69, CDK15, CYFIP1, APOF, PTAFR, SPG11, DNAJB7, FFAR1,
GRM6, GAB4, GRIK1, KLF17, LDHB, PCDHA8, CCDC97, LRRC4, SAXO6, IQCF2, ABCC12, ATXN7L2, SLFN13, CDS1, PPEF1, ATPAF1, SUGP2, THAP2, TUBA8, UGT2B17, UBE2D1, HEPH, AFTPH, FDCSP, LAYN,
LHX9, PPP3CC, VAX1, MCF2L2, ZNF730, RTN2, CCKAR, LGI1, PLPPR5, KHSRP, MATR3, PRAME, STK32A, LRRC17, MEI4, CABLES1, IPCEF1, BAG2, GSK3B, ZNF165, GRPR, P2RY2, GRM8, MRO, STAT4,
FYB1, PCDHB11, FAM110B, PRKAG1, TMEM106A, FASTKD3, CYP2C8, SCARB2, SPINK5, MRRF, CD55, TBATA, GOSR1, TRIM36, GOLGB1, ZFYVE9, DACH1, TFB1M, DCPH1, STMN1, ZC3H15, SH3GL2, MTHFS, GDAP2, LGALS4,
MOV10, GLYATL2, KRT24, SRRM4, TATDN2, SPRED2, FHL5, TMEM248, SHF, AK8, PLAAT5, MORN4, MTERF3, MOGAT2, BTBD8, ENPP3, MYO1D, CLCC1, SPATA32, PRSS22, AGL, ZNF853, GPRIN2, KRTAP25-1, B4GALT3,
CD19, MRPL42, ASF1A, IRS4, CCR1, NDUFAF5, TRMT13, PPIL3, USP1, RRAS2, STAT5B, EHD3, STING1, SNRK, UGT2B15, RNF144A, ACSS2, KLRF1, ZNF736, CYP2C18, MCAT, CHD9, TPRN, RFC1, TMEM220,
GRAMD2B, ZMAT1, HEXB, ZNF785, GJB7, CCDC112, HIKESHI, PLA2R1, GOLGA1, LHFPL2, RCAN2, AADACL2, PPARGC1A, ERCC6L, CASP4, CEP41, RBIS, DRC7, NXPH4, RAPGEF2, BECN1, AHSA1, ADI1, CCDC175, ANKZF1,
UBXN6, MATN4, BMP2K, ACSM3, ZNF660, LAG3, ZPLD1, RUNDC1, USP29, MAN1B1, DNAI1, DCUN1D2, ART4, RABL3, KRT13, STK17A, SPATA20, EFCAB13, FSHR, RNF121, WDFY1, YIPF1, ABITRAM, AMPD1, CD47,
CHPF2, NAALAD2, CYTIP, TAS2R43, MTMR2, COX19, RSPH14, TRPM1, NCCRP1, SORT1, AMIGO1, KPNA4, CZIB, ST18, TOB1, OGN, ART3, NCOA6, OSBPL2, ASNSD1, TMEM184C, CDO1, CMC1, KLRD1, CIMAP3,
KLHL11, GDF1, HSPA4L, NEK7, PHACTR2, ZNF433, F9, ST6GALNAC2, UBXN2B, ENTPD7, CLCA1, PLA2G4C, C8orf58, FBXL2, GPT2, INPPL1, NRDC, PEX11B, SLC27A4, LIPI, ILRUN, RDH8, TMIGD1, NECAB3, TMBIM4,
C8A, PAPPA, KGD4, MINDY3, TBC1D13, USB1, TCEAL9, SPMIP4, C16orf78, SAA4, ZNF567, IFNE, CCDC66, CYP2B6, DNAJC10, FAM217B, UCP2, SPATA3, CALR, NPSR1, GPR85, ZNF503, ZNF133, DYNC2H1, DYNLT1,
LIPA, ZNF221, TMOD1, DERA, GRSF1, DYRK1B, CPVL, ZDHHC14, TBC1D10B, TRIP10, LIN7C, TACO1, TAAR6, PCNP, NT5C2, TNFRSF10C, SEC62, MAP3K4, PAGE4, SLC25A21, RNF182, ZBED11, ZNRF2, USP4, TRMT44,
KIAA1191, GPR160, ZNF211, ETV2, ACP4, PPP2R5C, TCN2, MTO1, OXR1, RGS13, KIAA0586, LRRC70, TIMD4, TOR1AIP2, ZBTB34, RAP2C, YBEY, AP4E1, PSG6, RTL4, MICU2, PLPP1, CLC, PFDN4, ATP5MJ,
EVX2, CCDC8, MTIF2, TLCD4, DKKL1, CHEK2, UPB1, ARHGAP6, FBXL20, PIGA, FGFR1, ATOH8, EXOC6, SPTLC3, ZNF75A, DERL3, CD302, COA4, SLC9C2, CMTM4, DPM1, FKBP7, PRR3, TMEM205, MUC16,
LHCGR, CCDC181, TMEM41B, MTFMT, SLC25A45, PRELP, PCMT1, ZNF597, SERPIND1, AKT3, GSTA4, TMOD4, NPFF, ZNF547, ZDHHC7, ZNF33A, FAM229A, SOFU1, PPFIBP1, MEDAG, LBH, RBFOX3, PLXDC2, CAPZA1, GAB2,
RLN2, TCEAL2, ZNF112, ATP2B4, BOLA3, ACOX2, TAS2R8, PARP8, EFCAB11, B4GALT4, ZDHHC23, COL4A3, TXNDC9, AQP9, TAS2R20, UBE3A, KATNAL2, FRMPD2, MS4A1, MOXD1, HPSE2, NUP35, DOCK6, PARL, ZNF772

Set: HCE4
Esophageal Squamous Cell Carcinoma cell line (Cancer Dependency Map)
Link: https://depmap.org/portal/cell_line/ACH-002243
